Organism: Homo sapiens
Source: ChEA3, Enrichr query co-occurrence library
Content: the 300 genes that most often appear with the factor in gene lists submitted for enrichment analysis

Co-occurring genes (296):
EGR1, PTP4A3, NCOA3, NFIB, DLEC1, KIT, EPHA4, KLF4, SERPINB8, RORA, TXNIP, CXCL10, NR3C1, NFIA, CADPS2, SYNE1, FOS, THRB, TCF7L2, PXDN, DDR2, BHLHE40, PPARGC1A, ATP1B1, ANK2,
TGFBR3, ZBTB16, ZBTB20, PIK3R1, CCND2, COBL, FOXP1, PRKCA, PSD3, NR4A2, EPAS1, MEF2C, PRNP, HHAT, HOOK1, SGK1, MRTFA, PLPP3, KLF9, PLCB1, FOXO1, AURKB, SLIT2, JUN, MME,
NRP1, PBX1, LIFR, ADRB2, PCDHB16, IRS2, LPL, SLC4A4, SORBS2, LRIG1, RETREG1, PLPPR3, NBEA, RGS2, MGLL, BCL11A, DMD, ANK3, ROBO1, ALDH1A1, AKR1B1, HOOK2, ALCAM, MAF, VSIG2,
MYLK, MLF2, SELENOP, SETBP1, RCAN2, IQGAP2, PCDH9, PTPRM, PDK4, DUSP6, CACNA2D3, NRXN1, ATP8A1, MATN2, FGFR1, ABLIM1, CLU, CA2, LPAR1, ITPR1, NUAK1, UTRN, DUSP12, SEMA5A, SEMA6D,
ABCA1, AKAP12, CTDSP2, CHEK2, CXCL12, DPP4, MAOA, EGR2, CHD6, PPARG, GHR, ENPP2, MYH10, DPYSL2, PRKCE, KLF12, PDE4D, FGFR2, CRIM1, STXBP6, SORBS1, TNS1, POLR1G, SEMA6A, SATB1,
IGFBP5, PLCB4, PDZD2, NEDD4L, PTGS2, PLCE1, KCNMA1, NELL2, BCL2, MEIS2, SORL1, SMAD3, NDRG1, BCL6, SMARCA2, ID2, MTUS1, ADAMTS1, DOCK4, FN1, TINAGL1, NAV2, NDRG2, ABCB1, ARID5B,
SGK3, ADGRL2, SOCS2, AUTS2, RELN, LMO7, GRB14, SPARCL1, THBS1, HDAC9, BACH2, IGFBP3, ENPP5, ITM2C, PCDH7, PDPK1, PDE4B, KCTD12, CD36, FBXO32, CADM1, EGLN3, DAPK1, CAV1, VAV3,
IGF1, NTRK2, PELI2, ZFPM2, FAT4, MYC, ADGRL3, TNS3, NR4A3, LGALS12, PRKCB, PARM1, TGFBR2, FRY, SYT1, FMO4, CELF2, PTPRD, MAOB, EPHX2, TNIK, ATF3, CITED2, LIMCH1, PLXNA2,
TMTC1, TIMP3, SOX9, TOX, CDKN1A, SORT1, DOCK9, BMP2, HPGD, ATXN1, PLSCR4, KIF26B, CTTNBP2, SRGAP3, CDH2, ADD3, ANK1, ABAT, HECA, NIBAN1, CCN2, CHN2, RNF150, IGF1R, SLC40A1,
CAVIN2, DPYD, PPP1R9A, PRKAR2B, PRKG1, CNTN1, CACNA2D1, ESR1, FLNB, SOX5, SYTL2, SLC8A1, RAPGEF4, PIGU, SIPA1L2, PRUNE2, PKN1, TENT5C, TSPAN7, SNTB1, MAFB, CACNA1A, EGFR, PLCL1, GABRB3,
SLIT1, ARHGAP42, LEF1, DST, ITGA6, DEPTOR, CELSR1, PROS1, SNCA, EFNB2, ETS1, DDIT4, SDC2, KHDRBS3, AHNAK, INPP4B, METAP2, VLDLR, AFF3, FADS1, SMIM29, COL1A1, NEBL, NEGR1, MEIS1,
LGALSL, ERBB4, NLGN1, MITF, PDGFD, CLIC6, SEMA3C, SOX6, FOSB, CCND1, CAMK1D, TRIM2, CAMK2N1, RHOB, ANXA1, ARHGAP24, MET, ETV1, GAS7, GNAI1, FZD9

Transcription factor: NR3C2 (nuclear receptor subfamily 3 group C member 2)
